Phenotype: increased histone H3-K9 methylation at rDNA during vegetative growth
Species: Schizosaccharomyces pombe
Database: PomBase single-locus phenotype annotations
Description: A cellular process phenotype observed in the vegetative growth phase of the life cycle in which the methylation of lysine at position 9 of histone H3 occurs to a greater extent than normal at ribosomal DNA.
Identifier: FYPO:0006077
Synonyms: increased histone H3 K9 methylation at rDNA during vegetative growth; increased histone H3-K9 methylation at ribosomal DNA during vegetative growth; increased histone H3K9 methylation at rDNA during vegetative growth; increased histone H3K9me at rDNA during vegetative growth; increased histone lysine H3 K9 methylation at rDNA during vegetative growth
Parent terms: is a increased histone H3-K9 methylation during vegetative growth

Genes whose perturbation gives this phenotype (4):
- gad8 (serine/threonine protein kinase (AGC family) Gad8): gad8delta (deletion, Chromatin immunoprecipitation experiment) PMID:41258116
- cbp1 (ARS-binding protein Cbp1): cbp1delta (deletion, Chromatin immunoprecipitation experiment) PMID:40132111
- leo1 (RNA polymerase II-associated Paf1 complex protein Leo1): leo1delta (deletion, Chromatin immunoprecipitation experiment) PMID:41258116
- tor1 (TORC2 serine/threonine protein kinase Tor1): tor1delta (deletion, Chromatin immunoprecipitation experiment) PMID:41258116
